Organism: Xenopus laevis
Source: Gene Ontology annotations
Aspect: molecular function
Evidence codes: IDA direct assay; IEA electronic annotation

Genes annotated directly (3):
- lmnb2.L (lamin B2 L homeolog): enables, IDA PMID:3762708
- lmnb1.S (lamin B1 S homeolog): enables, IDA PMID:3762708; IEA
- lmna.L (lamin A/C L homeolog): enables, IDA PMID:3762708; IEA

Genes annotated directly: enables, IEA (40):
sptbn4.L sptbn2.L tubal3.2.L tubb4b.L tubb6.L XB22063824.L synm.L tuba1b.L tuba5.L tuba1al.L tuba1b.S tuba8.L tubb3.S tubb4a.S sptbn1.L tubal3.S tubb2b.L tubb2b.S tubal3.L tuba5.S tubz1.L tuba8.S tuba1cl.2.L tuba4a.L tubb6.S
tuba1l.S tuba1cl.3.L tuba1a.L tubb4a.L tuba1a.S lmnb1.L tubb.S tubd1.L tuba4a.S tuba1c.S tubb3.L sptb.L tubb4b.S tuba1cl.2.S tubb.L

GO term: structural constituent of cytoskeleton
The action of a molecule that contributes to the structural integrity of a cytoskeletal structure.
Identifier: GO:0005200
Parent terms: is a structural molecule activity
